PMC10453069__F3
Homo sapiens, Harmonizome dataset PFOCR Pathway Figure Associations 2024

Excision repair pathways of DNA single-strand breaks (Pathway Figure Optical Character Recognition, )

Study: PMC10453069
Link: https://pfocr.wikipathways.org/figures/PMC10453069__F3.html
Set type: pathway
Association: protein-pathway associations extracted from figures in published literature
Measurement: association by literature curation

Genes (18):
AGA, APEX1, APEX2, ERCC1, ERCC3, EXO1, LIG1, LIG3, MLH1, MLH3, MSH2, MSH3, MSH6, OGG1, PCNA, PMS2, XPC, XRCC1
